Organism: Mus musculus
Source: Alliance of Genome Resources disease annotations
Evidence codes: IEA electronic annotation

Associated genes (1):
- Kcnj11 (potassium inwardly rectifying channel, subfamily J, member 11): implicated via orthology, IEA based on KCNJ11 (Hsa)

Disease: transient neonatal diabetes mellitus 3
A transient neonatal diabetes mellitus that has material basis in heterozygous mutation in the KCNJ11 gene on chromosome 11p15.
Identifier: DOID:0061172
Synonyms: TNDM3
Parent terms: is a autosomal dominant disease; is a transient neonatal diabetes mellitus
